Organism: Homo sapiens
Source: miEAA, GO Annotations indirect mature

microRNAs (6):
hsa-miR-155-5p, hsa-miR-200c-3p, hsa-miR-24-3p, hsa-miR-335-3p, hsa-miR-335-5p, hsa-miR-543

microRNA set: negative regulation of muscle hyperplasia (GO:0014740)
